# PD232019

Organism: Homo sapiens
Source: Probes & Drugs

Targets (9):
- CYP1A2 (cytochrome P450 family 1 subfamily A member 2): biochemical pActivity 4.85
- CYP2C9 (cytochrome P450 family 2 subfamily C member 9): biochemical pActivity 5.3
- KMT2A (lysine methyltransferase 2A): biochemical pActivity 4.45
- TP53 (tumor protein p53): biochemical pActivity 4.75
- CYP2C19 (cytochrome P450 family 2 subfamily C member 19): biochemical pActivity 5.6
- MEN1 (menin 1): biochemical pActivity 4.45
- MAPT (microtubule associated protein tau): biochemical pActivity 5.25
- CYP2D6 (cytochrome P450 family 2 subfamily D member 6 (gene/pseudogene)): biochemical pActivity 4.85
- POLB (DNA polymerase beta): biochemical pActivity 4.82
